Organism: Gallus gallus
Source: Gene Ontology annotations
Aspect: cellular component
Evidence codes: IEA electronic annotation

Genes annotated directly (2):
- POLR3C: part of, IEA
- POLR3H: part of, IEA

Further genes annotated to more specific terms (69):
TUFT1 GTF2E2 GTF2H1 TAF1 CDC73 TAF10 PRIM2 POLRMT GTF2A1 CCNH POLR2L TBP POLR1E TAF12 TADA3 TWNK CDK7 LOC428778 TBPL1 POLR2C POLR3E ERCC3 GTF2H2 POLR2H A0A8V0X772
POLR2E POLR3A TWISTNB POLR1B RTF1 POLR2J POLR1A WDR61 POLR3B A0A8V0ZKV7 GTF2E1 POLR3F POLA1 TAF5L TAF7 POLR2D POLR1D GTF2H5 POLA2 TAF11 PRIM1 POLR3K CTR9 GTF2A1L POLR2F
GTF2F2 CRCP TAF8 GTF2A2 TAF3 PAF1 TAF9 LEO1 TAF2 SUPT3H GTF2H3 POLR2I POLR3G TAF4B TAF4 KAT2A MNAT1 POLR1C A0A8V0XW40

GO term: DNA-directed RNA polymerase complex
A protein complex that possesses DNA-directed RNA polymerase activity.
Identifier: GO:0000428
Parent terms: is a RNA polymerase complex
Child terms with annotated genes: RNA polymerase III complex (13); RNA polymerase I complex (9); mitochondrial DNA-directed RNA polymerase complex (1); nuclear DNA-directed RNA polymerase complex (55)
